# peptide biosynthetic process (GO:0043043)

Organism: Caenorhabditis elegans
Source: WormEnrichr library GO Biological Process 2018
Set type: genes annotated to a Gene Ontology biological process

Genes (43):
rpl-7A, hbs-1, snu-13, nars-1, mrpl-41, elpc-1, eef-1A.1, mrps-11, tut-1, Y48A6B.3, eif-2beta, sars-1, mrpl-1, erfa-3, F57B9.3, pcs-1, mrps-12, fars-1, eif-3.F, rpl-10a, mrpl-10, rars-1, mrps-7, rps-14, ZK973.1,
elpc-3, hars-1, lars-1, rpsa-1, mrpl-24, rsl-24D1, pelo-1, rps-4, eif-2Bdelta, rpl-24, mrpl-55, utp-11, mrrf-1, rps-23, mrpl-51, rps-5, rps-20, C37C3.2
